Organism: Homo sapiens
Source: Gene Ontology annotations
Aspect: molecular function
Evidence codes: IDA direct assay

Genes annotated directly (1):
- GSTP1 (glutathione S-transferase pi 1): enables, IDA PMID:11533048

GO term: S-nitrosoglutathione binding
Binding to S-nitrosoglutathione, a nitrosothiol considered to be a natural nitric oxide (NO) donor involved in S-nitrosylation, and in the storage and transport of nitric oxide in biological systems.
Identifier: GO:0035730
Synonyms: GSNO binding
Parent terms: is a anion binding; is a sulfur compound binding
